Relations of Homo sapiens CALM2 in curated interaction databases, through Pathway Commons (part 2 of 2)

CALM2 interacts with MRPL20 (IntAct/BioGRID/HPRD) [PMID 16169070]; MRPL53 (BioGRID) [PMID 35271311]; MRPS27 (BioGRID) [PMID 35271311]; MRPS34 (BioGRID) [PMID 35271311]; MST1R (IntAct/BioGRID) [PMID 35384245]; MTPAP (BioGRID) [PMID 33961781]; MUS81 (BioGRID) [PMID 33961781]; MUSK (IntAct/BioGRID) [PMID 35384245]; MYBPC1 (BioGRID) [PMID 15840729]; MYC (BIND/IntAct/BioGRID) [PMID 12808131, 21150319, 27926480, 35013218]; MYCBP2 (BioGRID) [PMID 15840729]; MYCN (BioGRID) [PMID 35013218]; MYF5 (HPRD) [PMID 10757985]; MYF6 (HPRD) [PMID 10757985]; MYH9 (IntAct/BioGRID) [PMID 26496610]; MYL1 (BioGRID) [PMID 35271311]; MYL6 (IntAct/BioGRID) [PMID 27173435, 35271311]; MYL6B (IntAct/BioGRID) [PMID 27173435, 35271311]; MYLK (BioGRID/HPRD) [PMID 1519061, 7947686]; MYLK2 (IntAct/BioGRID) [PMID 18201104, 31980649]; MYLK3 (IntAct/BioGRID) [PMID 28514442, 33961781]; MYO10 (IntAct/BioGRID/HPRD) [PMID 11278607, 18570893]; MYO18A (IntAct/BioGRID) [PMID 26496610, 35271311]; MYO19 (BioGRID) [PMID 33961781]; MYO1B (IntAct/BioGRID) [PMID 30021884, 35271311].
CALM2 interacts with MYO1C (IntAct/BioGRID) [PMID 24636949, 26496610, 30021884, 35271311]; MYO1D (BioGRID) [PMID 35271311]; MYO1E (BioGRID) [PMID 33961781, 35271311]; MYO3A (BioGRID) [PMID 33961781]; MYO5A (BioGRID) [PMID 30217970]; MYO5B (BioGRID) [PMID 33961781, 35271311]; MYO5C (BioGRID) [PMID 35271311]; MYO6 (IntAct/BioGRID/HPRD) [PMID 16169070, 35271311]; MYO7A (BioGRID/HPRD) [PMID 11171103]; MYO9B (BioGRID/HPRD) [PMID 9490638, 35271311]; MYOD1 (HPRD) [PMID 10757985]; MYOG (HPRD) [PMID 10757985]; NAA40 (BioGRID) [PMID 33916271]; NACA (BioGRID) [PMID 24981860]; NALCN (IntAct) [PMID 34929720]; NALF1 (IntAct) [PMID 34929720]; NBR1 (BioGRID) [PMID 15840729]; NCAPD3 (BioGRID) [PMID 35271311]; NDUFAF2 (BioGRID) [PMID 35271311]; NDUFV2 (IntAct) [PMID 32814053]; NEB (BioGRID) [PMID 15840729]; NEDD4 (IntAct/BioGRID) [PMID 24981860]; NEFM (BioGRID) [PMID 35271311]; NET1 (BioGRID) [PMID 33961781]; NEURL4 (IntAct) [PMID 29426014].
CALM2 interacts with NEUROD1 (HPRD) [PMID 10757985]; NEXN (BioGRID) [PMID 15840729]; NFATC2IP (BioGRID) [PMID 33961781]; NFKB2 (IntAct) [PMID 14743216]; NFKBIA (IntAct) [PMID 14743216]; NFKBIB (IntAct) [PMID 14743216]; NFKBIE (IntAct) [PMID 14743216]; NKX2-5 (IntAct/BioGRID) [PMID 35140242]; NLRP7 (BioGRID) [PMID 33838681]; NOL7 (BioGRID) [PMID 15840729]; NOS2 (BioGRID) [PMID 19358819, 19737939, 22486744, 23438482]; NOS3 (IntAct/BioGRID) [PMID 9115269, 11397791, 12574113, 19358819, 20705923, 22486744]; NOX5 (IntAct) [PMID 17346712]; NR3C1 (IntAct) [PMID 20195357]; NRGN (BioGRID/HPRD) [PMID 10075657]; NSMF (IntAct/BioGRID) [PMID 32296183]; NSUN5 (BioGRID) [PMID 33961781]; NT5C2 (BioGRID) [PMID 15840729]; NT5C3A (BioGRID) [PMID 33961781]; NTRK2 (IntAct/BioGRID) [PMID 35384245]; NTRK3 (IntAct/BioGRID) [PMID 35384245]; NUDT9 (BioGRID) [PMID 33961781]; NUPR1 (BioGRID) [PMID 32780723]; NXF1 (BioGRID) [PMID 22658674]; OBSCN (IntAct) [PMID 11448995].
CALM2 interacts with OBSL1 (BioGRID) [PMID 33961781, 35271311]; OCRL (IntAct) [PMID 25107275]; OPALIN (BioGRID) [PMID 15840729]; OPRM1 (BioGRID/HPRD) [PMID 11457836]; OPTN (BioGRID) [PMID 15840729]; OR2C1 (BioGRID) [PMID 24981860]; ORAI1 (IntAct) [PMID 19706428]; OSBPL9 (BioGRID) [PMID 33961781]; OSTF1 (BioGRID) [PMID 33961781, 35271311]; OTUB1 (IntAct) [PMID 26752685]; OVOL2 (BioGRID) [PMID 35896951]; P2RY6 (IntAct) [PMID 30833792]; PALM2AKAP2 (BioGRID) [PMID 35271311]; PALS1 (IntAct/BioGRID) [PMID 16512683, 35271311]; PAM (BioGRID) [PMID 15840729]; PAN2 (BioGRID) [PMID 23398456]; PARK7 (BioGRID) [PMID 24981860]; PCDH7 (BioGRID) [PMID 36762613]; PCK1 (BioGRID) [PMID 21726808]; PCNA (IntAct) [PMID 26030842]; PCNT (IntAct/BioGRID/HPRD) [PMID 10823944, 12221128, 18694559, 33961781, 35271311, 35914814]; PCP4 (HPRD) [PMID 14551202]; PDCD4 (BioGRID) [PMID 35271311]; PDCD7 (BioGRID) [PMID 15840729]; PDE1A (BioGRID/HPRD) [PMID 12135876].
CALM2 interacts with PDE4DIP (BioGRID) [PMID 33961781]; PDF (BioGRID) [PMID 33961781]; PDGFRA (IntAct/BioGRID) [PMID 35384245]; PDGFRB (IntAct/BioGRID) [PMID 35384245]; PDHA1 (IntAct/BioGRID) [PMID 29128334]; PDIA3 (BioGRID) [PMID 24981860]; PDIA4 (BioGRID) [PMID 24981860]; PDLIM7 (IntAct/BioGRID) [PMID 26496610]; PEAK1 (BioGRID) [PMID 33961781, 35271311]; PEBP1 (BioGRID) [PMID 24981860]; PELP1 (BioGRID) [PMID 35271311]; PFN1 (BioGRID) [PMID 24981860]; PGAM1 (BioGRID) [PMID 24981860]; PGK1 (BioGRID) [PMID 24981860]; PHACTR4 (BioGRID) [PMID 15840729]; PHKA1 (BioGRID) [PMID 33961781, 35271311]; PHKA2 (BioGRID) [PMID 33961781, 35271311]; PHKB (BioGRID) [PMID 2853949, 33961781, 35271311]; PHKG1 (HPRD) [PMID 2507540]; PHKG2 (BioGRID) [PMID 33961781, 35271311]; PHLDB2 (BioGRID) [PMID 35271311]; PIH1D1 (BioGRID) [PMID 28515276]; PIK3C3 (HPRD) [PMID 12925680]; PIK3CA (BioGRID) [PMID 27684187]; PIMREG (BioGRID) [PMID 33961781].
CALM2 interacts with PINX1 (IntAct/BioGRID) [PMID 17353931]; PLA2G6 (BioGRID) [PMID 11118454]; PLCB3 (HPRD) [PMID 12821674]; PLCD1 (HPRD) [PMID 15817490]; PLEKHA4 (BioGRID) [PMID 31091453]; PLEKHA5 (BioGRID) [PMID 33961781]; PLEKHG3 (BioGRID) [PMID 33961781, 35271311]; PLEKHH2 (BioGRID) [PMID 35271311]; PML (BioGRID) [PMID 33961781, 35271311]; PNN (BioGRID) [PMID 35271311]; POC5 (IntAct/BioGRID) [PMID 32296183, 35709258]; POLB (BioGRID) [PMID 35271311]; POLR2B (BioGRID) [PMID 15840729]; POLRMT (BioGRID) [PMID 33961781]; PPEF1 (IntAct/BioGRID/HPRD) [PMID 12051765, 27880917, 28330616]; PPEF2 (IntAct/BioGRID/HPRD) [PMID 12051765, 27880917]; PPIB (BioGRID) [PMID 24981860]; PPIL2 (BioGRID) [PMID 15840729]; PPP1CB (IntAct/BioGRID) [PMID 16512683, 26496610, 35271311]; PPP1R12A (BioGRID) [PMID 35271311]; PPP1R13L (HPRD) [PMID 16760425]; PPP1R9A (BioGRID) [PMID 35271311]; PPP1R9B (BioGRID) [PMID 35271311]; PPP2R2B (IntAct) [PMID 19156129, 28330616]; PPP3CA (BioGRID) [PMID 33961781, 35271311].
CALM2 interacts with PPP3CB (IntAct/BioGRID) [PMID 27880917, 33961781, 35271311]; PPP3CC (BioGRID) [PMID 33961781, 35271311]; PPP3R1 (IntAct/BioGRID) [PMID 15757646, 33961781, 35271311]; PRC1 (BioGRID) [PMID 31586073]; PRDX1 (BioGRID) [PMID 15840729]; PRDX3 (BioGRID) [PMID 24981860]; PRIM1 (BioGRID) [PMID 33961781]; PRKAB2 (IntAct) [PMID 24625528]; PRKAR2A (BioGRID) [PMID 35271311]; PRKAR2B (BioGRID) [PMID 33961781]; PRKCSH (BioGRID) [PMID 24981860]; PRKD1 (IntAct/BioGRID) [PMID 31980649]; PRPF3 (BioGRID) [PMID 35271311]; PRSS55 (BioGRID) [PMID 16512683]; PSMC5 (BioGRID) [PMID 35271311]; PSMC6 (BioGRID) [PMID 35271311]; PSMD11 (BioGRID) [PMID 35271311]; PSMD12 (BioGRID) [PMID 15840729]; PSMD2 (BioGRID) [PMID 15840729]; PSMD7 (BioGRID) [PMID 35271311]; PTAFR (IntAct/BioGRID) [PMID 21988832]; PTEN (BioGRID) [PMID 26561776]; PTH1R (IntAct) [PMID 15670850]; PTH2R (BIND/IntAct/HPRD) [PMID 15670850]; PTMA (BioGRID) [PMID 24981860].
CALM2 interacts with PTMS (BioGRID) [PMID 24981860]; PTPRA (BioGRID/HPRD) [PMID 10893241]; PTPRB (IntAct) [PMID 28330616]; PTPRF (IntAct) [PMID 16512683]; PUM3 (BioGRID) [PMID 15840729]; QSER1 (BioGRID) [PMID 33961781]; RAB10 (IntAct/BioGRID) [PMID 16512683]; RAB3B (HPRD) [PMID 11741295]; RAB7A (BioGRID) [PMID 34432599]; RAC1 (IntAct/BioGRID) [PMID 16512683, 27173435, 31871319, 31980649, 35271311]; RAC2 (BioGRID) [PMID 31871319]; RACGAP1 (BioGRID) [PMID 35271311]; RAD18 (BioGRID) [PMID 31076518]; RAD23B (BioGRID) [PMID 15840729]; RAF1 (IntAct/BioGRID) [PMID 11585916, 37045861]; RAI14 (BioGRID) [PMID 35271311]; RALA (IntAct/BioGRID/HPRD) [PMID 9188503, 12034722, 15817490, 35271311]; RALB (IntAct/BioGRID/HPRD) [PMID 12034722]; RANBP2 (BioGRID) [PMID 15840729]; RANBP9 (BioGRID) [PMID 35833506]; RASA1 (IntAct/BioGRID) [PMID 31980649]; RBM26 (BioGRID) [PMID 35271311]; RBM8A (BioGRID) [PMID 24981860]; RC3H2 (BioGRID) [PMID 30209976]; RCAN1 (BioGRID) [PMID 35271311].
CALM2 interacts with RCHY1 (IntAct/BioGRID) [PMID 17568776]; RDH13 (BioGRID) [PMID 33961781]; RDX (BioGRID) [PMID 15840729]; REEP5 (BioGRID) [PMID 35271311]; REL (IntAct/HPRD) [PMID 12556500, 14743216]; RELA (IntAct/HPRD) [PMID 12556500, 14743216]; RELB (IntAct) [PMID 14743216]; RESF1 (BioGRID) [PMID 33961781]; RGS10 (HPRD) [PMID 10747990]; RGS2 (HPRD) [PMID 10747990]; RGS4 (HPRD) [PMID 10747990]; RHOBTB2 (BioGRID) [PMID 31871319]; RHOD (BioGRID) [PMID 31871319]; RHOV (BioGRID) [PMID 31871319]; RIN3 (IntAct) [PMID 32552912]; RIOK3 (IntAct/BioGRID) [PMID 17353931]; RIPK2 (IntAct) [PMID 14743216]; RIPK3 (IntAct) [PMID 14743216]; RIPK4 (IntAct) [PMID 26972000]; RIT2 (BioGRID/HPRD) [PMID 8824319]; RNF2 (BioGRID) [PMID 24457600]; ROR1 (IntAct/BioGRID) [PMID 35384245]; ROR2 (IntAct/BioGRID) [PMID 35384245]; ROS1 (IntAct/BioGRID) [PMID 35384245]; RPL10 (BioGRID) [PMID 35271311].
CALM2 interacts with RPL13 (BioGRID) [PMID 35271311]; RPL13A (BioGRID) [PMID 15840729]; RPL22 (BioGRID) [PMID 15840729]; RPL22L1 (BioGRID) [PMID 35271311]; RPL23 (BioGRID) [PMID 33961781]; RPL36 (BioGRID) [PMID 35271311]; RPRD1B (BioGRID) [PMID 24981860]; RPS10 (BioGRID) [PMID 35271311]; RPS14 (BioGRID) [PMID 15840729]; RPS15A (BioGRID) [PMID 15840729, 35271311]; RPS20 (BioGRID) [PMID 16512683, 35271311]; RPS27 (BioGRID) [PMID 35271311]; RPS27L (BioGRID) [PMID 35271311]; RPS28 (BioGRID) [PMID 24981860, 35271311]; RPS4X (BioGRID) [PMID 35271311]; RPS4Y1 (BioGRID) [PMID 15840729]; RPS7 (BioGRID) [PMID 35271311]; RPS8 (BioGRID) [PMID 15840729]; RPSA (IntAct/BioGRID) [PMID 21988832]; RRAD (BioGRID/HPRD) [PMID 8810259, 9115241, 9677319]; RS1 (BioGRID) [PMID 19765263]; RUFY1 (BioGRID) [PMID 36282215]; RXRA (BioGRID) [PMID 27684187]; RYK (IntAct/BioGRID) [PMID 35384245]; RYR1 (BioGRID/HPRD) [PMID 9405457, 11306590, 12509414, 18201104].
CALM2 interacts with RYR2 (BioGRID) [PMID 23040497, 26164367]; S100B (BioGRID) [PMID 15840729]; SAMD1 (BioGRID) [PMID 33961781]; SCAF11 (BioGRID) [PMID 33961781]; SCAPER (BioGRID) [PMID 15840729]; SCHIP1 (IntAct) [PMID 20195357]; SCLT1 (IntAct/BioGRID) [PMID 15840729, 26638075]; SCN1A (BioGRID) [PMID 21726526]; SCN2A (IntAct) [PMID 25232683]; SCN4A (BIND/BioGRID) [PMID 15746172]; SCN5A (IntAct/DIP/BioGRID) [PMID 11807557, 15746172, 16505387, 21167176, 22331908, 22705208 and 1 more]; SCN9A (BIND) [PMID 12967988]; SCO1 (BioGRID) [PMID 35271311]; SCTR (BIND/IntAct/HPRD) [PMID 15670850]; SDCBP (IntAct/BioGRID) [PMID 32296183]; SEC61A1 (BioGRID) [PMID 21102557]; SEC61B (BioGRID) [PMID 34887561]; SEPTIN9 (BioGRID) [PMID 30975701]; SET (BioGRID) [PMID 15840729]; SF3B1 (BioGRID) [PMID 15840729]; SFI1 (BioGRID) [PMID 33961781]; SGTA (BioGRID) [PMID 35543156]; SH2B1 (BioGRID) [PMID 33961781, 35271311]; SH3GL1 (BioGRID) [PMID 27093085]; SH3GL2 (BioGRID) [PMID 27093085].
CALM2 interacts with SHB (BioGRID) [PMID 33961781]; SLC6A4 (BioGRID) [PMID 24107951]; SLC7A6 (BioGRID) [PMID 35271311]; SLC9A1 (BioGRID) [PMID 12626508, 12809501]; SLF2 (BioGRID) [PMID 15840729]; SLIRP (BioGRID) [PMID 35271311]; SLTM (BioGRID) [PMID 15840729]; SLX1A (IntAct/BioGRID) [PMID 19596235]; SLX1B (IntAct/BioGRID) [PMID 19596235]; SMAD2 (IntAct) [PMID 20195357]; SMARCA4 (DIP) [PMID 19164553]; SMARCB1 (IntAct/DIP) [PMID 19164553, 30108113]; SMARCE1 (IntAct/DIP) [PMID 19164553]; SNCA (IntAct/BioGRID/HPRD) [PMID 12358748, 12610000, 18614564, 32814053]; SNRNP70 (BioGRID) [PMID 29802200]; SNRPB2 (BioGRID) [PMID 15840729]; SNTA1 (HPRD) [PMID 9512352]; SNW1 (BioGRID) [PMID 33961781]; SNX6 (BioGRID) [PMID 15840729]; SOCS2 (BioGRID) [PMID 28883622]; SOD1 (BioGRID) [PMID 24981860]; SORL1 (IntAct) [PMID 32814053]; SOX9 (IntAct) [PMID 12810722]; SP1 (BioGRID) [PMID 22266860]; SPATA17 (IntAct/BioGRID) [PMID 32296183].
CALM2 interacts with SPECC1 (BioGRID) [PMID 35271311]; SPECC1L (BioGRID) [PMID 35271311]; SPP1 (BioGRID) [PMID 22779921]; SPRED1 (IntAct) [PMID 32814053]; SPTAN1 (BioGRID) [PMID 35271311]; SPTBN1 (BioGRID) [PMID 35271311]; SQSTM1 (BioGRID) [PMID 15840729]; SRC (BioGRID) [PMID 27012437]; SRGAP2 (BioGRID) [PMID 35271311]; SRP14 (BioGRID) [PMID 15840729]; SRSF10 (BioGRID) [PMID 34316707]; SRSF5 (BioGRID) [PMID 15840729]; STAG1 (BioGRID) [PMID 15840729]; STAT5B (IntAct/BioGRID) [PMID 35140242]; STAU1 (BioGRID) [PMID 36232890]; STIM1 (IntAct) [PMID 18484746]; STIM2 (IntAct/BioGRID) [PMID 15840729, 18484746]; STK11 (IntAct/BioGRID) [PMID 25640309]; STK38 (BioGRID) [PMID 9774336]; STK38L (IntAct) [PMID 30108113]; STMN1 (BioGRID) [PMID 24981860]; STOM (IntAct/BioGRID) [PMID 27173435]; STRN (HPRD) [PMID 8769426]; STRN3 (HPRD) [PMID 10748158]; STRN4 (HPRD) [PMID 10748158].
CALM2 interacts with STX4 (BioGRID) [PMID 35271311]; STX8 (BioGRID) [PMID 15840729]; STYK1 (IntAct/BioGRID) [PMID 35384245]; SUMO2 (BioGRID) [PMID 24981860, 32786267]; SVIL (BioGRID) [PMID 12202484, 35271311]; SYDE1 (BioGRID) [PMID 35271311]; SYK (BioGRID) [PMID 3350007, 3472906]; SYNE1 (BioGRID) [PMID 15840729]; SYNE2 (BioGRID) [PMID 15840729]; SYT1 (BioGRID/HPRD) [PMID 8901523]; TAB1 (IntAct) [PMID 14743216]; TAB2 (IntAct) [PMID 14743216]; TAF1 (BIND) [PMID 12808131]; TANK (IntAct) [PMID 14743216]; TBC1D1 (IntAct/BioGRID) [PMID 32296183, 33961781, 35271311]; TBC1D4 (IntAct/BioGRID) [PMID 27173435, 33961781, 35271311]; TBK1 (IntAct) [PMID 14743216]; TBX3 (BioGRID) [PMID 27684187]; TCEAL8 (BioGRID) [PMID 33961781]; TCF3 (BioGRID/HPRD) [PMID 10757985]; TCF4 (BioGRID/HPRD) [PMID 10757985]; TEAD1 (BioGRID) [PMID 33961781]; TEK (IntAct/BioGRID) [PMID 35384245]; TFAM (BioGRID) [PMID 35271311]; TFCP2 (IntAct/BioGRID) [PMID 20195357, 31501420].
CALM2 interacts with TGM2 (BioGRID) [PMID 14985437]; THOP1 (IntAct/BioGRID) [PMID 19614740]; TIGD1 (BioGRID) [PMID 35271311]; TJP1 (BioGRID) [PMID 35271311]; TKT (BioGRID) [PMID 24981860]; TMPRSS2 (BioGRID) [PMID 34709727]; TNF (IntAct/BioGRID) [PMID 20195357, 27545878]; TNFRSF1A (IntAct) [PMID 14743216]; TNFRSF1B (IntAct) [PMID 14743216]; TNIK (IntAct) [PMID 17353931]; TNIP2 (BioGRID) [PMID 27609421]; TNNI2 (HPRD) [PMID 6847627]; TNNI3 (IntAct/DIP) [PMID 20080536]; TOM1 (BioGRID) [PMID 35271311]; TOM1L2 (BioGRID) [PMID 35271311]; TOMM70 (IntAct) [PMID 32838362]; TOP3B (BioGRID) [PMID 34709727]; TPI1 (BioGRID) [PMID 24981860]; TPM3 (BioGRID) [PMID 24981860]; TPM4 (BioGRID) [PMID 35831314]; TPP2 (BioGRID) [PMID 33961781]; TPT1 (BioGRID) [PMID 15840729]; TRADD (IntAct) [PMID 14743216]; TRAF2 (IntAct) [PMID 14743216]; TRAF6 (IntAct) [PMID 14743216].
CALM2 interacts with TRDN (BioGRID) [PMID 15840729]; TRIM13 (BioGRID) [PMID 17314412]; TRIM24 (IntAct/BioGRID) [PMID 24981860, 35271311]; TRIM25 (IntAct) [PMID 22810585]; TRIM33 (BioGRID) [PMID 24981860]; TRIM37 (BioGRID) [PMID 33194618]; TRIM54 (BioGRID) [PMID 25416956]; TRIM67 (BioGRID) [PMID 36215168]; TRPC3 (HPRD) [PMID 15104175]; TRPV1 (BioGRID/HPRD) [PMID 12808128]; TRPV4 (HPRD) [PMID 12724311]; TRPV6 (BioGRID/HPRD) [PMID 11248124]; TSC2 (BioGRID) [PMID 11811958, 15851513]; TTN (IntAct/BioGRID/HPRD) [PMID 7607248, 11178895]; U2AF2 (BioGRID) [PMID 26641092]; UBA1 (IntAct) [PMID 25260751]; UBC (BioGRID) [PMID 17550899, 34821552]; UBE2M (BioGRID) [PMID 28581483]; UBE2N (IntAct/BioGRID) [PMID 25260751, 27173435]; UBE2V1 (IntAct) [PMID 25260751]; UBE3A (BioGRID) [PMID 16051665, 22645313, 26506232]; UBE3B (BioGRID) [PMID 28003368, 33961781, 35271311]; UBE3C (BioGRID) [PMID 35271311]; UBN2 (BioGRID) [PMID 35271311]; UBR4 (BioGRID) [PMID 30111582, 35271311].
CALM2 interacts with UBR5 (BioGRID) [PMID 17696464]; UCHL5 (BioGRID) [PMID 15840729]; UCN3 (BIND) [PMID 15670850]; UNC13B (BioGRID) [PMID 33961781, 35271311]; UNC79 (IntAct) [PMID 34929720]; UNC80 (IntAct) [PMID 34929720]; UNK (BioGRID) [PMID 25737280]; UQCRB (BioGRID) [PMID 27684187]; USP16 (BioGRID) [PMID 15840729]; USP20 (IntAct/BioGRID) [PMID 19615732]; USP6 (BioGRID) [PMID 16127172]; UTRN (IntAct/BioGRID) [PMID 10767429]; UVRAG (IntAct) [PMID 20562859]; VAMP2 (BioGRID) [PMID 22939629]; VAMP7 (BioGRID) [PMID 34821552]; VAPA (BioGRID) [PMID 35271311]; VHL (IntAct) [PMID 17353931]; VIM (BioGRID) [PMID 35271311]; VIPR1 (BIND/IntAct) [PMID 15670850]; VPS13A (BioGRID) [PMID 33961781, 35271311]; VPS13C (BioGRID) [PMID 33961781, 35271311]; VPS13D (BioGRID) [PMID 33961781]; WDR76 (BioGRID) [PMID 27248496, 31353912]; WFS1 (BioGRID) [PMID 33961781, 35271311]; WNK1 (BioGRID) [PMID 33961781].
CALM2 interacts with WWP2 (BioGRID) [PMID 31048545]; XRCC4 (BioGRID) [PMID 15840729]; XRN1 (BioGRID) [PMID 33961781]; YAF2 (BioGRID) [PMID 27684187]; YAP1 (BioGRID) [PMID 27684187, 31501420, 35271311]; YBX1 (BioGRID) [PMID 15840729]; YES1 (IntAct/BioGRID) [PMID 31980649]; YRDC (BioGRID) [PMID 33961781]; YWHAB (BioGRID) [PMID 24981860, 35271311]; YWHAE (BioGRID/HPRD) [PMID 10088721, 35271311]; YWHAG (BioGRID) [PMID 16512683]; YWHAQ (BioGRID) [PMID 15161933, 20618440]; YWHAZ (IntAct/BioGRID) [PMID 15161933, 20618440, 35271311]; ZBED1 (BioGRID) [PMID 33961781]; ZBED4 (BioGRID) [PMID 33961781]; ZBTB18 (IntAct) [PMID 35800763]; ZBTB24 (BioGRID) [PMID 15840729]; ZCCHC3 (BioGRID) [PMID 35271311]; ZKSCAN1 (BioGRID) [PMID 33961781]; ZNF280A (IntAct/BioGRID) [PMID 32296183]; ZNF451 (BioGRID) [PMID 33961781]; ZNF536 (BioGRID) [PMID 35271311]; ZRANB1 (BioGRID) [PMID 35944360].
CALM2 is affected by calcium(2+) (IntAct) [PMID 8524402, 8631904, 9660947, 11015619, 11123943, 14681455 and 11 more]; iron(3+) (IntAct) [PMID 8524402, 8631904, 9660947, 11015619, 11123943, 14681455 and 9 more]; zinc(2+) (IntAct) [PMID 8524402, 8631904, 9660947, 11015619, 11123943, 14681455 and 9 more].
CALM2 is in a complex with AKAP5 (IntAct) [PMID 11015619, 14681455]; ATP2A2 (CORUM) [PMID 19671701]; BCL2 (CORUM) [PMID 15990872]; CABIN1 (CORUM) [PMID 15902271]; CALR (CORUM) [PMID 16522924]; CAMK2A (CORUM) [PMID 19671701]; DAPK1 (IntAct) [PMID 14681455]; EIF3L (CORUM) [PMID 16522924]; FKBP8 (CORUM) [PMID 15990872, 17379601]; H2AX (CORUM) [PMID 16522924]; H2BC26 (CORUM) [PMID 16522924]; H4C1 (CORUM) [PMID 16522924]; H4C11 (CORUM) [PMID 16522924]; H4C12 (CORUM) [PMID 16522924]; H4C13 (CORUM) [PMID 16522924]; H4C14 (CORUM) [PMID 16522924]; H4C15 (CORUM) [PMID 16522924]; H4C16 (CORUM) [PMID 16522924]; H4C2 (CORUM) [PMID 16522924]; H4C3 (CORUM) [PMID 16522924]; H4C4 (CORUM) [PMID 16522924]; H4C5 (CORUM) [PMID 16522924]; H4C6 (CORUM) [PMID 16522924]; H4C8 (CORUM) [PMID 16522924]; H4C9 (CORUM) [PMID 16522924].
CALM2 is in a complex with HNRNPR (CORUM) [PMID 16522924]; HSP90AA1 (CORUM) [PMID 17379601]; HSPA5 (CORUM) [PMID 16522924]; HTT (CORUM) [PMID 14985437]; KCNQ1 (IntAct) [PMID 14681455, 16556866, 25441029]; KCNQ4 (CORUM) [PMID 26515070]; KPNA1 (CORUM) [PMID 19671701]; NALCN (IntAct) [PMID 14681455, 33203861, 34929720, 35387979]; NALF1 (IntAct) [PMID 14681455, 33203861, 34929720, 35387979]; NPM1 (CORUM) [PMID 16522924]; PABPC1 (CORUM) [PMID 16522924]; PHKA1 (CORUM) [PMID 22964223]; PHKB (CORUM) [PMID 22964223]; PHKG1 (CORUM) [PMID 22964223]; PPP3CA (IntAct) [PMID 8524402, 8631904, 9660947, 11015619, 11123943, 14681455 and 9 more]; PPP3CB (IntAct) [PMID 8631904, 9660947, 11015619, 11123943, 14681455, 15757646 and 5 more]; PPP3CC (IntAct) [PMID 8631904, 9660947, 11015619, 11123943, 14681455, 15757646 and 5 more]; PPP3R1 (IntAct) [PMID 8524402, 8631904, 9660947, 11015619, 11123943, 14681455 and 9 more]; PPP3R2 (IntAct) [PMID 8631904, 9660947, 11015619, 11123943, 14681455, 15757646 and 8 more]; SSB (CORUM) [PMID 16522924]; SSRP1 (CORUM) [PMID 16522924]; SUPT16H (CORUM) [PMID 16522924]; TGM2 (CORUM) [PMID 14985437]; UNC79 (IntAct) [PMID 14681455, 33203861, 34929720, 35387979]; UNC80 (IntAct) [PMID 14681455, 33203861, 34929720, 35387979].
CALM2 is in a complex with YWHAQ (CORUM) [PMID 15902271].